# ARID3A

Organism: Homo sapiens
Source: Harmonizome dataset Pathway Commons Protein-Protein Interactions
Set type: interacting protein
Association: protein-protein associations from low-throughput or high-throughput protein-protein interaction data
Measurement: association by data aggregation

AT rich interactive domain 3A (BRIGHT-like). This gene encodes a member of the ARID (AT-rich interaction domain) family of DNA binding proteins. It was found by homology to the Drosophila dead ringer gene, which is important for normal embryogenesis. Other ARID family members have roles in embryonic patterning, cell lineage gene regulation, cell cycle control, transcriptional regulation, and possibly in chromatin structure modification. [provided by RefSeq, Jul 2008] (NCBI Entrez Gene Database, 1820)

Genes (184):
MPG, REPIN1, RPS3A, H1-5, MRPS23, SYNE1, RPL8, HSPA9, RPL31, SNRPD3, RPS26, SSB, PSIP1, ARID3B, SRP9, FN1, TP53BP1, ELAVL1, RPL26, TRMT61A, POLR2H, DUS3L, ASF1A, RBM39, DAZAP1,
POLB, DDX5, PRKDC, RPS4Y1, RNASEH1, HNRNPU, DIS3L2, H1-4, RPS4X, DDX1, MGME1, NFAT5, CD19, RECQL, RPS6, KIFC1, RPS14, RPS13, FBL, POLR3D, HNRNPA3, ZC3H15, DECR2, H1-10, PCBP1,
BTK, H4C6, RPL35, THAP11, LSM14B, XRCC6, RPS24, YBX3, RPS15A, RFC4, RPL23A, PARP2, PTBP1, SSRP1, H1-2, RPS8, RPS7, LIG3, RPL17, E2F4, HNF1A, LYZ, SSBP1, RFC3, HNRNPDL,
HP1BP3, TIAL1, POLR3C, MAP4, SOX9, HNRNPAB, POU2F1, ZNF787, SUMO1, XRCC1, PML, RPS11, SRP14, LSM14A, POLR2E, HNRNPD, SUMO2, MSH6, DDB1, RFC2, TFAM, HMGB1, GLUD1, GTF2I, ATF2,
HMGA1, PABPN1, RPA1, C19orf53, POLR3B, TOP1, POLG, APP, MSI2, CNBP, E2F1, MORF4L2, RPA3, HMGB3, ALKBH2, TIA1, FOXK1, LSM2, RPS25, SUB1, PCBP2, ERI1, RPS23, U2AF2, POLR3A,
METTL17, RPA2, CMAS, DDB2, RPL23, APTX, RPL22, TFPI, MRPS2, IGHM, SMARCAL1, POLR3H, RNMT, MACF1, SOX2, ASPH, SET, UBE2I, HMGA2, IMPDH2, RPS10, MSH3, PIAS1, RFC5, POLR3F,
TRMT6, HSPA8, E2F2, RPL38, DSP, RPS4Y2, H1-0, RPS3, RTRAF, UBE2E3, RFC1, YBX1, MSH2, XRCC5, DNAJC9, RFTN1, POLR1C, RPL27A, SP100, HNRNPA1, CIRBP, MRPS9, HMGB2, RPL24, UBC,
PARP1, HNRNPA2B1, TP53, ALYREF, NUCLEOLIN, POLR3E, HNRNPA0, PNKP, SMARCA5

Link: http://www.ncbi.nlm.nih.gov/gene/1820
